Organism: Homo sapiens
Source: Enrichr library GTEx Tissues V8 2023
Set type: genes expressed above or below average in a tissue or tissue sample
Resource: https://gtexportal.org/home/

Up-regulated or higher (100):
ABHD15, ACACB, ACO1, ACVR1C, ADAMTS5, ADGRL4, ADH1B, ADIPOQ, ADRA2A, AFAP1L1, AGPAT2, AGTR1, AIFM2, AKR1C2, ANGPTL2, APOL6, AQP7, ARHGAP20, ATP8B4, AVPR2, BNIP3L, C19orf12, CAT, CD248, CD300LG,
CD36, CEBPA, CFD, CIDEA, CIDEC, CPM, DEFB132, DOCK11, EBF1, EBF3, EGFL6, ELMOD3, ESYT1, FABP4, FAM89A, FZD4, G0S2, GABRE, GALNT15, GFRAL, GHR, GPBAR1, GPD1, GPR146, GYG2,
HEBP2, INHBB, ITGB1BP1, ITIH5, ITSN1, KLB, LEP, LGALS12, LIPE, LPL, LVRN, MEOX1, MEST, MGLL, MGST1, NMT2, NXNL1, PALMD, PDE3B, PEX11A, PHLDA3, PLIN1, PLIN4, PLXNA4, PNPLA2,
PPARG, PRKAR2B, PTGER3, RDH5, RETSAT, RNF125, SASH1, SEMA3G, SIK2, SIM1, SLC19A3, SLC29A4, SLC7A10, SMIM3, SRPX2, STAT5A, SYNE3, TIMP4, TLCD2, TMEM132C, TNMD, TSKU, UVRAG, VEGFB, VKORC1L1

Gene set: Adipose - Subcutaneous Female 40-49
